Organism: Homo sapiens
Source: Harmonizome dataset GDSC Cell Line Gene Expression Profiles
Set type: cell line
Association: gene-cell line associations by differential expression of gene across cell lines
Measurement: gene expression by microarray

High expression (206):
SREK1, AP3S2, UPF1, MAP3K9, PLCG1, UBOX5, SLC16A8, TMED1, LTBP3, ATG13, PMPCA, ARFGAP1, KCNS1, TRPC4AP, TJAP1, HMGA1, IRF7, IFIT5, SNRPB, ARHGEF17, UNC45A, PLAU, CMTR1, CCR10, TRIM21,
PNPLA2, PARP12, ZFR2, VPS16, CPNE1, CRTC1, PDPN, SLC20A1, ZNF133, PTPRA, MIER2, DEAF1, TADA3, MFGE8, TAF7L, MORC2, MAPK8IP3, TK2, ITPR3, KRT84, TENT2, ZER1, RGN, POLG, SCAMP4,
PRP4K, PEX16, TGM2, ARPC4, ESS2, CDK5RAP1, SPON1, HINFP, MED27, PHF1, PIGZ, TIMM22, TBC1D13, GPX4, MT1M, HERC6, PLPPR2, RAPGEF3, BTBD2, HERC5, PAOX, VGLL4, EFEMP2, NPEPPS, PANK2,
AAMP, SIPA1L1, SCP2, ARAP3, CLIP2, ABL1, SLC30A1, ZNF148, MEA1, ALPK3, APBA3, LRCH3, MMP24, RAB1B, PSKH1, BRPF1, UBA7, GCK, LTBR, APOC3, MINK1, LDB1, ZNF408, SKIL, OGFR,
SCO2, ACTL7A, CRBN, INPPL1, DMWD, COLQ, MT1H, COG7, NEFH, PAX8, CARS1, MT1X, RBM23, MED16, GDI1, IFITM3, CSNK1G2, DCAF10, NSFL1C, MAU2, TM2D3, MT1E, NUP98, IQGAP1, NELFB,
RXRB, RUFY1, ARL2, ZC3H3, SIN3B, IFITM1, NUBPL, GMEB2, SLC6A1, RHBDF1, PIP5K1C, PFDN1, RIGI, RAMP2, GAS6, NPEPL1, SIRPB1, CAMTA2, KIF3B, GRINA, TRPV1, CALM3, TEX10, PLXNA1, YIPF3,
H2BC8, AREL1, VPS11, KCNA10, ARL8B, RABGAP1, CRAT, MTCH1, MT1G, ZSWIM1, SH2B1, EFCC1, SLC25A37, PMEPA1, CENPB, RBM39, RAB36, ASTE1, NPC2, L3MBTL1, ORAI3, UBE2L6, GPRC5C, IFI6, EML3,
SLC8A2, GTPBP3, NPFF, NAB2, MED22, TLL2, GET3, SIRPG, LSP1, DMTN, TBL3, DHX34, PTOV1, OTUB1, PLEKHA4, AMH, ABR, ZNF202, YWHAB, BNC2, TH, CLCF1, DAPK2, ZNF446, RHOF,
TGFB1I1, ZC3HAV1, ZNF224, PLSCR1, PRKRIP1, UBXN7

Low expression (141):
PAFAH2, ZNF552, EFR3B, POP5, MDM2, POLA1, TIAM2, ABCD3, KLHL7, DIP2C, EXO1, SLC7A8, TFB1M, CHN2, MAPK8, AZIN1, QRSL1, ATP5PB, SEL1L, NIT1, PAPPA2, MED4, DNAJC10, JAM3, NUP88,
AP4S1, RCAN3, CSTF2, FAM76A, CRYAB, RGS16, POU2F2, GLE1, TUBD1, PLA2G12A, SLC2A9, ATXN3, PGD, MRPS15, ASTN2, MTMR2, GLMN, FKBP3, SLC25A15, NRN1, ENSA, SH3GLB1, PSMG1, COMMD8, SORBS1,
PPP4R3A, HAT1, YY1, CPSF6, IARS2, ZCCHC4, APC, LONRF3, NUP155, CYCS, LY96, DAP3, EAF2, METTL3, SERBP1, CUL3, GART, PAPOLA, CPAP, CYTH4, STK17B, GNL3, INTS7, ATIC, ELP3,
IL2RG, SEC63, GOLGA5, AMD1, IQGAP2, UBXN8, MAPKAPK5, CEP76, YBX1, DLEU1, ZNF250, LAX1, ATP5PO, FTSJ3, PRKCE, SFTPC, RPAIN, MPC2, SUCLA2, ARL6IP5, FMO6P, IPO5, REV3L, TCP1, UCHL5,
PIGP, LSM5, NDC1, ACTR2, MYT1, TLR6, NTRK3, DCLRE1A, ABHD5, SLC9D1, UFC1, FAM86C1P, NARS2, GNL2, KLHL12, RMDN1, RINT1, IRS4, SLC12A6, UCK2, NDUFB1, MRPS7, NRBF2, CHEK2, H2AC25,
DCP1A, GTF3C3, UBL3, CLASP2, HDDC2, RBM12, ATP5PF, PWP2, FCN2, SYNJ1, UBE2V2, CYB5R4, CDK8, PMS1, RAD50, ZNF124

Set: CAL-62
